duodenum (part 1 of 2)
Mus musculus, Alliance of Genome Resources curated wild-type expression

Identifier: EMAPA:18852
Parent terms: part of gut; part of small intestine
Child terms with annotated genes: foregut duodenum (30); midgut derived duodenum (27); foregut-midgut junction duodenum (6); duodenal papilla (2); duodenum epithelium (67); duodenum vascular element (1); duodenum mucosa (67); duodenum submucosa (3); duodenum muscularis (1); duodenum mesenchyme (20); crypt of Lieberkuhn of duodenum (2)
Aspect: anatomical structure

Genes expressed here (848):
- Omp: (TS28, RT-PCR)
- Gata4: (TS28, RT-PCR) PMID:20041118; (TS17, immunohistochemistry) PMID:16364283
- Prkaca: (TS28, RT-PCR)
- Ptgir: (TS28, RT-PCR)
- Mettl28: (TS28, knock-in reporter) PMID:24194600
- Adcyap1r1: (TS28, knock-in reporter) PMID:24194600
- Trpm5: (TS28, RT-PCR) PMID:24367558
- Cebpz: (TS28, RT-PCR)
- Spry4 (sprouty RTK signaling antagonist 4): (TS21, knock-in reporter) PMID:29964027
- Fgf9: (TS28, RT-PCR)
- Pgc (progastricsin (pepsinogen C)): (TS28, RT-PCR) PMID:34391772
- Limk1: (TS28, RT-PCR)
- Ocln: (TS28, RT-PCR)
- Igfbp7: (TS28, RT-PCR)
- Zic2: (TS28, RT-PCR)
- Cd2: (TS28, RT-PCR)
- Pafah1b2: (TS28, RT-PCR)
- Bid: (TS28, RT-PCR)
- Notch2 (notch 2): (TS28, RT-PCR)
- Vegfa: (TS24, immunohistochemistry) PMID:41015105; (TS28, RT-PCR)
- Sox14: (TS28, RT-PCR)
- Tnc: (TS25, northern) PMID:1717349; (TS28, northern) PMID:1717349
- Ptk2: (TS28, RT-PCR)
- Htr2b: (TS28, RT-PCR)
- Ace: (TS28, knock-in reporter) PMID:24194600; (TS28, RT-PCR)
- Tfap4: (TS28, knock-in reporter) PMID:24194600
- Slc52a3: (TS28, western) PMID:26976849
- Cd55: (TS28, RT-PCR)
- Smc2: (TS28, RT-PCR)
- Cep250 (centrosomal protein 250): (TS28, RT-PCR)
- Scarb1 (scavenger receptor class B, member 1): (TS28, RNA in situ) PMID:18093975; (TS28, RT-PCR) PMID:18093975; 2 more
- Sox9: (TS28, RT-PCR)
- Grk5: (TS28, knock-in reporter) PMID:24194600
- Ptk6 (PTK6 protein tyrosine kinase 6): (TS28, northern) PMID:7838533
- Ccdc92: (TS28, knock-in reporter) PMID:24194600
- Brca1: (TS28, RT-PCR)
- Dio1 (deiodinase, iodothyronine, type I): (TS28, RT-PCR)
- Caskin2: (TS28, knock-in reporter) PMID:24194600
- Lrrc32: (TS24, RNA in situ) PMID:8840187
- Dbn1: (TS28, knock-in reporter) PMID:24194600
- Slc1a1: (TS28, RT-PCR)
- Ywhaz: (TS28, RT-PCR)
- Trbv14: (TS28, RT-PCR)
- Brca2: (TS28, RT-PCR)
- Pcdh18: (TS28, knock-in reporter) PMID:24194600
- Zhx3: (TS28, knock-in reporter) PMID:24194600
- Cd247: (TS28, RT-PCR)
- Ptch1: (TS26, knock-in reporter) PMID:12917290
- Otoa: (TS28, knock-in reporter) PMID:24194600
- Cilk1: (TS28, knock-in reporter) PMID:24194600
- Cdh1 (cadherin 1): (TS28, RT-PCR)
- Btbd3: (TS28, knock-in reporter) PMID:24194600
- Retnlb: (TS28, northern) PMID:11209052
- Sox7: (TS28, RT-PCR)
- Cep83: (TS28, knock-in reporter) PMID:24194600
- Tmem184b: (TS28, knock-in reporter) PMID:24194600
- Bax: (TS28, RT-PCR)
- Pou2af1: (TS28, RT-PCR)
- Tbxa2r: (TS28, RT-PCR)
- Scn11a: (TS28, RT-PCR) PMID:22875929
- Ptn: (TS28, RT-PCR)
- Hnf4a: (TS20, immunohistochemistry) PMID:31345929; (TS19, RNA in situ) PMID:16892179; 5 more
- Htr1b: (TS28, RT-PCR)
- Adrb1: (TS28, RT-PCR)
- Ccndbp1: (TS28, RT-PCR)
- Ccr4: (TS28, RT-PCR)
- Nusap1: (TS28, northern) PMID:20807801
- Dctn2: (TS28, knock-in reporter) PMID:24194600
- Tas2r119: (TS28, RT-PCR) PMID:24367558
- Slc2a2: (TS28, knock-in reporter) PMID:24194600
- Mlc1: (TS28, knock-in reporter) PMID:24194600
- Itga6: (TS28, RT-PCR); (TS20, immunohistochemistry) PMID:8573717
- Il6ra: (TS28, knock-in reporter) PMID:24194600
- Pum2: (TS28, knock-in reporter) PMID:24194600
- Cdh4 (cadherin 4): (TS28, immunohistochemistry) PMID:7493641
- Slc11a1: (TS28, RT-PCR)
- Arap1: (TS28, knock-in reporter) PMID:24194600
- Cidec (cell death-inducing DFFA-like effector c): (TS28, RT-PCR)
- Rnase1: (TS28, RT-PCR)
- Dag1 (dystroglycan 1): (TS28, RT-PCR)
- Smarcd3 (SWI/SNF related BAF chromatin remodeling complex subunit D3): (TS28, RT-PCR) PMID:14701856
- Rmp64: (TS28, knock-in reporter) PMID:24194600
- Stk16: (TS28, RNA in situ) PMID:9817935
- Prkcq: (TS28, knock-in reporter) PMID:24194600; (TS28, RT-PCR)
- Ezr (ezrin): (TS28, RT-PCR)
- H2-DMb1: (TS28, RT-PCR)
- Trappc2: (TS28, knock-in reporter) PMID:24194600
- Sox4: (TS28, RT-PCR)
- Azgp1: (TS28, RT-PCR)
- Adcy5: (TS28, RT-PCR)
- Ctdspl: (TS28, knock-in reporter) PMID:24194600
- Cd8b1: (TS28, RT-PCR)
- Psmc1: (TS28, RT-PCR)
- Parp9: (TS22, RNA in situ) PMID:18069692; (TS28, RNA in situ) PMID:18069692
- Hlx: (TS20, RNA in situ) PMID:8901056; (TS17, RNA in situ) PMID:8901056
- Wnt11: (TS28, RT-PCR)
- Kit (Kit proto-oncogene receptor tyrosine kinase): (TS27, immunohistochemistry) PMID:20142273
- Nt5e: (TS28, RT-PCR)
- Klf14: (TS28, knock-in reporter) PMID:24194600
- Scx: (TS28, knock-in reporter) PMID:24194600
- Adcy4: (TS28, RT-PCR)
- Gdf15: (TS28, RT-PCR) PMID:10524241
- Nxn: (TS28, knock-in reporter) PMID:24194600
- Ihh: (TS22, RNA in situ) PMID:7589793
- Ccn2: (TS22, immunohistochemistry) PMID:10595311
- Pfkfb4: (TS28, knock-in reporter) PMID:24194600
- Flvcr1: (TS28, RT-PCR) PMID:23187127
- P2ry1 (purinergic receptor P2Y, G-protein coupled 1): (TS28, RT-PCR)
- Bmp2: (TS22, RNA in situ) PMID:7589793
- Ghr: (TS28, RT-PCR)
- Prkd3 (protein kinase D3): (TS22, immunohistochemistry) PMID:18439271
- Scg3: (TS28, RT-PCR)
- Fasl: (TS28, RT-PCR)
- Trip6: (TS24, RNA in situ) PMID:10826496
- S100g: (TS26, immunohistochemistry) PMID:1286620; (TS25, immunohistochemistry) PMID:1286620
- Elmo3: (TS28, knock-in reporter) PMID:24194600
- Irs1: (TS28, RT-PCR)
- Rtn4r: (TS28, knock-in reporter) PMID:24194600
- Retsat: (TS28, knock-in reporter) PMID:24194600
- Itga2: (TS28, RT-PCR)
- Axin2: (TS24, RNA in situ) PMID:19877272; (TS22, RNA in situ) PMID:19877272; 1 more
- Antkmt: (TS28, knock-in reporter) PMID:24194600
- Plin4: (TS28, knock-in reporter) PMID:24194600
- Wls: (TS22, RNA in situ) PMID:20549736; (TS22, immunohistochemistry) PMID:20549736
- Bad: (TS28, RT-PCR)
- Cck: (TS28, RT-PCR); (TS28, knock-in reporter) PMID:24194600
- Cd22: (TS28, RT-PCR)
- Scn3a: (TS28, RT-PCR) PMID:22875929
- Rora: (TS28, RT-PCR)
- Acsl5: (TS28, knock-in reporter) PMID:24194600
- Atp2b1: (TS28, knock-in reporter) PMID:24194600
- Irf9: (TS28, RT-PCR)
- Arg1: (TS28, RT-PCR)
- Src: (TS28, RT-PCR)
- Bak1: (TS28, RT-PCR)
- Foxl1: (TS23, immunohistochemistry) PMID:42202986
- Ccnb1: (TS28, RT-PCR)
- Gad2 (glutamic acid decarboxylase 2): (TS28, RT-PCR)
- Pdgfa: (TS28, RT-PCR)
- Pate2: (TS28, knock-in reporter) PMID:24194600
- Nos2: (TS28, RT-PCR)
- Cybb: (TS28, RT-PCR)
- Pirt: (TS21, RNA in situ) PMID:16139508
- Ffar1: (TS28, knock-in reporter) PMID:24194600
- Nampt: (TS28, knock-in reporter) PMID:24194600
- Acvr1: (TS28, knock-in reporter) PMID:24194600
- Sqstm1: (TS28, RT-PCR)
- Cbx1: (TS28, northern) PMID:1708124
- Isx: (TS28, northern) PMID:16971476; (TS28, northern) PMID:18093975; 1 more
- Aimp1 (aminoacyl tRNA synthetase complex-interacting multifunctional protein 1): (TS25, RNA in situ) PMID:11232242
- Dsc2: (TS28, RT-PCR)
- Pmch: (TS28, knock-in reporter) PMID:24194600
- Ezh2: (TS28, RT-PCR)
- Rp9: (TS28, knock-in reporter) PMID:24194600
- Igh-8: (TS28, RT-PCR)
- Kifbp: (TS28, RT-PCR) PMID:29192291
- Anpep: (TS22, immunohistochemistry) PMID:21854845
- Rnf121: (TS28, knock-in reporter) PMID:24194600
- Pls1: (TS17, immunohistochemistry) PMID:2686960
- Clps: (TS28, knock-in reporter) PMID:24194600
- Mns1: (TS28, RT-PCR)
- Xiap: (TS28, RT-PCR)
- Cyp7b1: (TS28, RT-PCR)
- Ctnnb1: (TS28, RT-PCR)
- Septin5: (TS28, knock-in reporter) PMID:24194600
- Fnta: (TS28, knock-in reporter) PMID:24194600; (TS28, RT-PCR)
- Evi2b: (TS28, knock-in reporter) PMID:24194600
- Bcl2l2: (TS28, RT-PCR)
- Itgb5: (TS28, RT-PCR)
- Cxcl12: (TS28, RT-PCR); (TS28, knock-in reporter) PMID:24194600
- Vps35: (TS28, RT-PCR)
- Adra2a (adrenergic receptor, alpha 2a): (TS28, knock-in reporter) PMID:24194600
- H2-DMa: (TS28, RT-PCR)
- Rab32: (TS28, knock-in reporter) PMID:24194600
- Erf: (TS28, knock-in reporter) PMID:24194600
- Mitf: (TS28, RT-PCR)
- Prr15l: (TS28, knock-in reporter) PMID:24194600
- Cdk6: (TS28, knock-in reporter) PMID:24194600
- Pnoc: (TS28, RT-PCR)
- Cops7a: (TS28, knock-in reporter) PMID:24194600
- Cd38 (CD38 antigen): (TS28, RT-PCR)
- Elavl3: (TS28, immunohistochemistry) PMID:23806210
- Col6a2: (TS28, knock-in reporter) PMID:24194600
- Ndrg2: (TS28, immunohistochemistry) PMID:16520977
- Gcg: (TS25, RT-PCR) PMID:12702762; (TS28, RT-PCR)
- Psen1: (TS28, knock-in reporter) PMID:24194600; (TS28, RT-PCR)
- Camk4: (TS28, RT-PCR)
- Stat1: (TS28, RT-PCR)
- Hadh: (TS28, RT-PCR)
- Cox15: (TS28, knock-in reporter) PMID:24194600
- Gck: (TS28, RT-PCR)
- Bcl2l1: (TS28, RT-PCR)
- Braf: (TS28, RT-PCR)
- Dad1: (TS28, RT-PCR)
- Cblif: (TS28, RT-PCR) PMID:34391772
- Prkab1 (protein kinase, AMP-activated, beta 1 non-catalytic subunit): (TS28, knock-in reporter) PMID:24194600
- Ms4a1: (TS28, RT-PCR)
- Fgf7: (TS24, RNA in situ) PMID:8186145
- Pms1: (TS28, knock-in reporter) PMID:24194600
- Fbxl22: (TS28, knock-in reporter) PMID:24194600
- Ca9: (TS28, immunohistochemistry) PMID:15385577; (TS28, RT-PCR) PMID:15385577
- Ppm1g: (TS28, RT-PCR)
- Fbp2: (TS28, RT-PCR)
- Zbtb16: (TS20, RNA in situ) PMID:7623123
- Kpna1: (TS28, RT-PCR)
- Sis: (TS28, RT-PCR)
- Tank: (TS28, RT-PCR)
- Lamtor1: (TS28, knock-in reporter) PMID:24194600
- Prelp: (TS28, knock-in reporter) PMID:24194600
- Lum: (TS28, knock-in reporter) PMID:24194600
- S100b: (TS28, immunohistochemistry) PMID:23806210
- Bacc1: (TS28, knock-in reporter) PMID:24194600
- Ptger1: (TS28, RT-PCR)
- Htr1f: (TS28, RT-PCR)
- Mid1ip1: (TS28, knock-in reporter) PMID:24194600
- Retreg2: (TS28, northern) PMID:19838196
- Fam20c (FAM20C, golgi associated secretory pathway kinase): (TS28, knock-in reporter) PMID:24194600
- Hacl1: (TS28, knock-in reporter) PMID:24194600
- Gata5: (TS28, knock-in reporter) PMID:24194600
- Irgm1: (TS28, RT-PCR)
- Jun: (TS28, RT-PCR)
- Arhgef15: (TS28, knock-in reporter) PMID:24194600
- Calb2: (TS28, RT-PCR)
- Ryk: (TS28, RT-PCR)
- Shh: (TS22, RNA in situ) PMID:7589793
- Gbgt1 (globoside alpha-1,3-N-acetylgalactosaminyltransferase 1): (TS28, knock-in reporter) PMID:24194600
- Kcnma1: (TS28, RT-PCR)
- Prdm16 (PR domain containing 16): (TS20, RNA in situ) PMID:19853285
- Scn5a: (TS28, RT-PCR) PMID:22875929
- Klf16: (TS24, RNA in situ) PMID:11744383
- Hsph1: (TS28, RT-PCR)
- Btbd1: (TS28, knock-in reporter) PMID:24194600
- Ilk: (TS28, RT-PCR)
- Adk: (TS28, RT-PCR)
- Cfi (complement component factor i): (TS28, RT-PCR)
- Ankfy1: (TS28, knock-in reporter) PMID:24194600
- Cd44: (TS28, RT-PCR); (TS26, RT-PCR) PMID:19394326
- Kras: (TS28, RT-PCR)
- Dnajc3: (TS28, RT-PCR)
- Pon2: (TS28, RT-PCR)
- Hoxa2 (homeobox A2): (TS28, RT-PCR)
- Wdpcp: (TS28, RT-PCR) PMID:34225660
- Mea1: (TS28, RT-PCR)
- Cacnb2: (TS28, knock-in reporter) PMID:24194600
- Clspn: (TS28, knock-in reporter) PMID:24194600
- Nme2: (TS28, knock-in reporter) PMID:24194600
- Prkcg: (TS28, RT-PCR)
- Ypel3: (TS28, knock-in reporter) PMID:24194600
- Akp3 (alkaline phosphatase 3, intestine, not Mn requiring): (TS27, northern) PMID:9486188; (TS28, northern) PMID:9486188
- Rassf8: (TS28, knock-in reporter) PMID:24194600
- Dnajc2: (TS28, RT-PCR)
- Laptm4a: (TS28, RT-PCR)
- Ssbp2: (TS28, knock-in reporter) PMID:24194600
- Jak3: (TS28, RT-PCR)
- Prkar1b: (TS28, RT-PCR)
- Arglu1: (TS28, RT-PCR) PMID:30698747
- Rps4x: (TS28, RT-PCR)
- Pdia3: (TS28, RT-PCR)
- Fpgs: (TS28, RT-PCR)
- Coro1a: (TS28, knock-in reporter) PMID:24194600
- Riok2 (RIO kinase 2): (TS28, knock-in reporter) PMID:24194600
- Plagl2: (TS27, RT-PCR) PMID:17983586
- Atf2: (TS28, knock-in reporter) PMID:24194600
- Pde1c: (TS28, RT-PCR)
- Vegfb: (TS28, RT-PCR)
- Ak2: (TS28, RT-PCR)
- Igf2r: (TS28, RT-PCR)
- Hgf (hepatocyte growth factor): (TS28, RT-PCR)
- Galp: (TS28, knock-in reporter) PMID:24194600
- Dpm3: (TS28, knock-in reporter) PMID:24194600
- Nos1: (TS28, RT-PCR)
- Cnbp: (TS28, RT-PCR)
- Arfgef2: (TS25, RNA in situ) PMID:16320251
- Dcxr: (TS28, knock-in reporter) PMID:24194600
- Lipg: (TS28, RT-PCR) PMID:15576837
- Hars1: (TS28, RT-PCR)
- Kcnh1: (TS28, RT-PCR)
- Ube2j1: (TS28, knock-in reporter) PMID:24194600
- Krit1 (KRIT1, ankyrin repeat containing): (TS28, knock-in reporter) PMID:24194600
- Bcs1l: (TS28, knock-in reporter) PMID:24194600
- Cdkn1b: (TS26, immunohistochemistry) PMID:9670011
- En1: (TS28, RT-PCR)
- Slc2a1: (TS28, RT-PCR)
- Hoxc6: (TS28, RT-PCR)
- Cr1l: (TS28, RT-PCR)
- Stat3 (signal transducer and activator of transcription 3): (TS28, RT-PCR)
- Camk2b: (TS28, RT-PCR)
- Fos: (TS28, RT-PCR)
- Tgif2: (TS26, RT-PCR) PMID:15749073
- Creb3l3 (cAMP responsive element binding protein 3-like 3): (TS28, RT-PCR) PMID:18704925
- Spast: (TS28, knock-in reporter) PMID:24194600
- Pctp: (TS28, RNase protection) PMID:8645232
- Tomm6: (TS28, knock-in reporter) PMID:24194600
- Alas2: (TS28, RT-PCR)
- C1qtnf7: (TS28, knock-in reporter) PMID:24194600
- Ascl2: (TS26, RT-PCR) PMID:19394326
- Gpsm1: (TS28, knock-in reporter) PMID:24194600
- Idh2: (TS28, RT-PCR)
- Chga: (TS28, RT-PCR)
- Gmppa: (TS28, northern) PMID:24035193
- Adora2b: (TS28, RT-PCR)
- Gpr20: (TS28, knock-in reporter) PMID:24194600
- Ubr2: (TS28, knock-in reporter) PMID:24194600
- Tnmd: (TS25, RNA in situ) PMID:11357195
- Fzd4: (TS28, knock-in reporter) PMID:24194600
- Entpd8: (TS28, knock-in reporter) PMID:24194600
- Ccl9: (TS28, knock-in reporter) PMID:24194600; (TS28, RT-PCR)
- Cdx2: (TS28, RT-PCR) PMID:28862703; (TS28, RT-PCR); 3 more
- Nepn: (TS28, knock-in reporter) PMID:24194600; (TS24, RNA in situ) PMID:19877272; 1 more
- Negr1: (TS28, knock-in reporter) PMID:24194600
- Ffar4: (TS26, RT-PCR) PMID:31361546; (TS28, RT-PCR) PMID:31361546; 1 more
- Tgm3: (TS28, knock-in reporter) PMID:24194600
- Slc25a3: (TS28, knock-in reporter) PMID:24194600
- Ackr5 (atypical chemokine receptor 5): (TS28, knock-in reporter) PMID:24194600
- Dgkq: (TS28, knock-in reporter) PMID:24194600
- Epn3: (TS28, knock-in reporter) PMID:24194600
- Thbs1: (TS28, knock-in reporter) PMID:24194600
- Ltbr: (TS28, RT-PCR)
- Nmral1: (TS28, knock-in reporter) PMID:24194600
- Rgl2: (TS28, RT-PCR)
- Tmprss15: (TS27, RT-PCR) PMID:9486188; (TS27, northern) PMID:9486188; 2 more
- Tmpo: (TS28, RT-PCR)
- Tgfbr2: (TS22, RNA in situ) PMID:8541216
- Vps39: (TS28, knock-in reporter) PMID:24194600
- Uchl1: (TS28, immunohistochemistry) PMID:34324195
- Erbb3: (TS28, RT-PCR)
- Pitx1: (TS25, RNA in situ) PMID:8755540
- Penk: (TS28, RT-PCR); (TS28, knock-in reporter) PMID:24194600
- Kpna2: (TS28, RT-PCR)
- Prkd1: (TS28, RT-PCR)
- Micos13: (TS28, knock-in reporter) PMID:24194600
- Sox2: (TS28, RT-PCR)
- Ift22: (TS28, knock-in reporter) PMID:24194600
- Myl4 (myosin, light polypeptide 4): (TS28, RT-PCR)
- Strn4: (TS28, knock-in reporter) PMID:24194600
- En2: (TS28, RT-PCR)
- Kcnab2: (TS28, RT-PCR)
- Cacnb3: (TS28, RT-PCR)
- Tff3: (TS28, RT-PCR)
- Grid1: (TS28, RT-PCR)
- Oaz1: (TS28, RT-PCR)
- Prune1: (TS28, knock-in reporter) PMID:24194600
- Gnb1: (TS28, RT-PCR) PMID:24367558; (TS28, RT-PCR)
- Tkt: (TS28, RT-PCR)
- Prkg1: (TS28, western) PMID:8953039
- Gnat3: (TS28, RT-PCR) PMID:24367558
- Chuk: (TS28, RT-PCR)
- Dvl2: (TS28, RT-PCR)
- Cacna1d: (TS24, RNA in situ) PMID:19959638; (TS22, RNA in situ) PMID:19959638; 1 more
- Igkc: (TS28, RT-PCR)
- Esrrg: (TS19, immunohistochemistry) PMID:21138943; (TS20, immunohistochemistry) PMID:21138943
- Gcsam: (TS28, RT-PCR)
- Rtkn: (TS28, RT-PCR)
- Pml: (TS28, RT-PCR)
- Samd9l: (TS28, knock-in reporter) PMID:24194600
- Eci2: (TS28, knock-in reporter) PMID:24194600
- Clgn: (TS28, RT-PCR)
- Gga1: (TS28, knock-in reporter) PMID:24194600
- Atp6v0d1: (TS28, RT-PCR)
- Ins1: (TS25, RT-PCR) PMID:12702762
- Rhod: (TS28, RT-PCR)
- Zfp354a: (TS28, RT-PCR)
- Retreg3: (TS28, northern) PMID:19838196
- Bco1: (TS25, RT-PCR) PMID:18093975; (TS28, RT-PCR) PMID:18093975
- Tyms: (TS28, knock-in reporter) PMID:24194600
- Drd3: (TS28, RT-PCR)
- Efs (embryonal Fyn-associated substrate): (TS28, RT-PCR)
- Casp2: (TS28, RT-PCR)
- Gask1b: (TS22, RNA in situ) PMID:18956345
- Sqle (squalene epoxidase): (TS28, RT-PCR)
- Foxf1: (TS23, immunohistochemistry) PMID:42202986
- Eps8l1 (EPS8 signaling adaptor L1): (TS28, knock-in reporter) PMID:24194600
- Itga5: (TS28, RT-PCR)
- Akr1c14: (TS28, knock-in reporter) PMID:24194600
- Slc26a2: (TS28, RT-PCR)
- Rln3: (TS28, knock-in reporter) PMID:24194600
- Adissp: (TS28, knock-in reporter) PMID:24194600
- Ptprs: (TS28, knock-in reporter) PMID:24194600
- Ch25h: (TS28, knock-in reporter) PMID:24194600
- Nefh: (TS28, RT-PCR)
- Tas2r138: (TS28, RT-PCR) PMID:24367558
- Pcsk5: (TS28, RT-PCR) PMID:16354705
- Zzef1: (TS28, knock-in reporter) PMID:24194600
- Nid1: (TS28, RT-PCR)
- Gstt2: (TS28, RT-PCR)
- Gpr19: (TS28, RT-PCR)
- Gcdh: (TS28, RT-PCR)
- Zfp36: (TS28, RT-PCR)
- Gpbar1: (TS28, knock-in reporter) PMID:24194600
- Eef1a2: (TS28, RT-PCR)
- Elavl4: (TS28, immunohistochemistry) PMID:23806210
- Myl6: (TS28, RT-PCR)
- Ube2g1: (TS28, knock-in reporter) PMID:24194600
- Itga4: (TS28, RT-PCR)
- Bag1: (TS28, RT-PCR)
- Vti1a (vesicle transport through interaction with t-SNAREs 1A): (TS28, knock-in reporter) PMID:24194600
- Eno2: (TS28, RT-PCR)
- Cul4a (cullin 4A): (TS28, knock-in reporter) PMID:24194600
- Mcam: (TS28, knock-in reporter) PMID:24194600
- Tcf7l2: (TS28, northern) PMID:9488439
- Tent4a (terminal nucleotidyltransferase 4A): (TS28, knock-in reporter) PMID:24194600
- Nub1: (TS28, knock-in reporter) PMID:24194600
- Plk4: (TS28, RT-PCR)
- Sumo1: (TS28, knock-in reporter) PMID:24194600
- Atf3: (TS28, RT-PCR)
- Ccng1 (cyclin G1): (TS28, RT-PCR)
- Cln3: (TS26, RNA in situ) PMID:27453211; (TS24, RNA in situ) PMID:27453211
- Loricrin: (TS28, knock-in reporter) PMID:24194600
- Flt1 (FMS-like tyrosine kinase 1): (TS28, RT-PCR)
- Pdx1: (TS17, RNA in situ) PMID:23951403; (TS24, knock-in reporter) PMID:8631275; 14 more
- Apcdd1: (TS28, RNA in situ) PMID:15465500
- Erbb2: (TS28, RT-PCR)
- Rabl2: (TS28, knock-in reporter) PMID:24194600
- Pcdh19: (TS26, RNA in situ) PMID:16682261
- Lgals3bp (lectin, galactoside-binding, soluble, 3 binding protein): (TS28, RT-PCR)
- Notch3 (notch 3): (TS28, knock-in reporter) PMID:24194600; (TS28, RT-PCR)
- Mnat1: (TS28, RT-PCR)
- Plcb4: (TS28, knock-in reporter) PMID:24194600
- Hbq1a: (TS28, knock-in reporter) PMID:24194600
- Ephb4: (TS28, RT-PCR)
- Sh2d7 (SH2 domain containing 7): (TS28, knock-in reporter) PMID:24194600
- Tgfa (transforming growth factor alpha): (TS28, RT-PCR)
- Tmub2: (TS28, knock-in reporter) PMID:24194600
- Cdx1: (TS28, northern) PMID:18093975; (TS28, RT-PCR)
- Ptger2: (TS28, RT-PCR)
- Fabp2: (TS28, RT-PCR)
- Hoxd3: (TS28, RT-PCR)
- Zfp111: (TS28, knock-in reporter) PMID:24194600
- Col4a1: (TS28, RT-PCR)
- Ins2: (TS28, RT-PCR); (TS25, RT-PCR) PMID:12702762
- Prkg2 (protein kinase, cGMP-dependent, type II): (TS28, western) PMID:8953039
- Hoxb5: (TS28, RT-PCR)
- Cnr1: (TS28, RT-PCR); (TS28, knock-in reporter) PMID:24194600
- Arih2: (TS28, knock-in reporter) PMID:24194600
- Ptpn18: (TS28, RT-PCR)
- Ifng: (TS28, knock-in reporter) PMID:24194600
- Itga7: (TS28, RT-PCR)
- Cdkn1a: (TS28, knock-in reporter) PMID:24194600
- Zbtb20: (TS28, immunohistochemistry) PMID:38166470
- Lyn: (TS28, RT-PCR)
- Amy (amylase complex): (TS28, RT-PCR)
- Tubb3: (TS28, immunohistochemistry) PMID:23806210
- Srms (src-related kinase lacking C-terminal regulatory tyrosine and N-terminal myristylation sites): (TS28, RT-PCR)
- Csnk2a1: (TS28, RT-PCR)
- Wnt5a: (TS24, RNA in situ) PMID:11429295; (TS28, RT-PCR)
- Dlg5: (TS28, knock-in reporter) PMID:24194600
- Prdx2: (TS28, RT-PCR)
- Tmem97 (transmembrane protein 97): (TS28, knock-in reporter) PMID:24194600
- Kif2c: (TS28, knock-in reporter) PMID:24194600
- Jak1 (Janus kinase 1): (TS28, RT-PCR)
- Myb: (TS28, knock-in reporter) PMID:24194600
- Ntan1: (TS28, RT-PCR)
- Sugt1: (TS28, knock-in reporter) PMID:24194600
- Bmp8a (bone morphogenetic protein 8a): (TS28, RT-PCR)
- Slc9b2: (TS28, knock-in reporter) PMID:24194600
- Zrsr2: (TS28, RT-PCR)
- Slc2a4: (TS28, RT-PCR)
- Cd53: (TS28, RT-PCR)
- Itgb1 (integrin beta 1 (fibronectin receptor beta)): (TS28, RT-PCR)
- Abcb1a: (TS28, northern) PMID:8547326; (TS28, RT-PCR); 1 more
